SMAP1 (Homo sapiens): relations recorded in MSigDB transcription factor motif sets

SMAP1 has its expression controlled by POU2F1; SP1; TCF3; ZEB1; ZIC2.